Organism: Homo sapiens
Source: Enrichr library Elsevier Pathway Collection
Set type: genes taking part in a curated pathway
Resource: http://www.transgene.ru/disease-pathways/

Genes (15):
AR, CREB1, FOS, ITPR1, JUN, MAP2K1, MAP2K2, MAPK1, MAPK3, MYC, PRKD1, PTK2B, RAF1, SRC, TRPM8

Gene list: TRPM8 Effects in Prostate Cancer (Hypothesis)
